Organism: Homo sapiens
Source: Alliance of Genome Resources disease annotations
Evidence codes: IEA electronic annotation

Associated genes (6):
- EGFR (epidermal growth factor receptor): implicated via orthology, IEA based on Egfr (Mmu)
- NOS3 (nitric oxide synthase 3): implicated via orthology, IEA based on Nos3 (Mmu)
- ELN (elastin): implicated via orthology, IEA based on Eln (Mmu)
- RBPJ (recombination signal binding protein for immunoglobulin kappa J region): implicated via orthology, IEA based on Rbpj (Mmu)
- HEY2 (hes related family bHLH transcription factor with YRPW motif 2): implicated via orthology, IEA based on Hey2 (Mmu)
- ADAMTS19 (ADAM metallopeptidase with thrombospondin type 1 motif 19): implicated via orthology, IEA based on Adamts19 (Mmu)

Further genes annotated to more specific terms (186):
ACAD9, ACE2, ACTB, ACTC1, ACTG1, ADGRL4, ADM, ADRB1, AGT, AHR, ALPK3, ANKRD1, APOB, BAMBI, BAZ1B, BCL2, BECN1, BUD23, CACNB2, CALM3, CAPN2, CASP3, CASQ2, CAV1, CAV3,
CCN2, CD36, CD40LG, CLIP2, CMA1, COA5, COA6, CORIN, COX15, COX6B1, COX6B2, CS, CSRP3, CTF1, CTSL, CYP1A1, CYP1B1, CYP2E1, CYP4F2, CYP4F8, DLG4, DNAJC30, DNMT1, DSP, EDN1,
EGR1, EIF4H, ELAC2, ENO3, ENPP1, EPHX2, ERBB2, ESR2, EXOC5, FADS2, FHL1, FHOD3, FKBP6, FLNC, FNIP1, FTO, FZD3, FZD9, GATA5, GTF2I, GTF2IRD1, GTPBP3, HMOX1, HRAS, HSPD1,
HTR2B, ICAM1, IGF1, IGF1R, IGHE, IL6, JARID2, JPH2, KLHL24, KLHL41, KRAS, LAMP2, LAT2, LGALS3, LIMK1, LIMK2, LMNA, LOX, LZTR1, MAP1LC3A, MAP3K7, MBL2, MEIS2, MIR210, MIR451A,
MMP1, MMP2, MMP9, MTPN, MYBPC3, MYH1, MYH13, MYH15, MYH2, MYH3, MYH4, MYH6, MYH7, MYH7B, MYH8, MYL10, MYL11, MYL2, MYL3, MYL5, MYL7, MYL9, MYO6, MYOZ2, NCF1,
NDUFA7, NDUFS2, NEXN, NFATC1, NKX2-5, NMNAT2, NOP2, NOTCH1, NPPA, NPPB, NPPC, NRAS, NSUN5, NSUN5P1, NSUN5P2, OGT, ORAI1, ORAI2, ORAI3, PEPD, PKD1, PLN, PPP3CB, PRKAG2, PTH,
PTPN1, PTPN11, RCC1L, RETN, RFC2, RFC5, ROBO4, SCO1, SCO2, SDHD, SLC25A31, SLC25A4, SLC25A5, SLC25A6, SMAD6, SP7, SRC, STIM1, STIM2, TCAP, TIMP2, TNF, TNFRSF11B, TNNC1, TNNI3,
TNNT2, TPM1, TRIM63, TRMT5, TTN, UCN, VCL, VDR, VWF, WDR1, XIRP1

Disease: aortic valve disease
A heart valve disease that is located in the aortic valve.
Identifier: DOID:62
Synonyms: aortic heart disease; aortic valve disorder; aortic valvular heart disease; aortic valvular heart disorder
Parent terms: is a heart valve disease; is a aortic disease
Child terms with annotated genes: bicuspid aortic valve disease (11); aortic valve stenosis (178); aortic valve insufficiency (2)
